Gene set: Positive Regulation of Transcription by RNA Polymerase II (GO:0045944)
Species: Homo sapiens
Database: Enrichr library GO Biological Process 2026
Set type: genes annotated to a Gene Ontology biological process
Resource: http://www.geneontology.org/

Genes (1019):
ABHD14B, ABL1, ABRA, ACTN4, ACTR2, ACTR3, ACVR1, ACVR2A, ACVRL1, ADCYAP1, ADIRF, AGO1, AGO2, AGRN, AHI1, AHR, AIRE, AKAP8L, AKIRIN1, AKIRIN2, AKNA, AKT1, ALX1, ANKRD23, APBB1,
APBB2, APEX1, APP, AR, ARF4, ARHGEF2, ARNT, ARNT2, ARRB1, ARX, ASCL1, ASCL2, ASCL3, ASXL1, ASXL2, ASXL3, ATF1, ATF2, ATF3, ATF4, ATF5, ATF6, ATF6B, ATF7, ATM,
ATMIN, ATOH1, ATOH7, ATOH8, ATRX, ATXN7, AUTS2, BARX2, BAZ1B, BCAS3, BCL11A, BCL11B, BCL2L12, BCL9, BCL9L, BCLAF1, BCLAF3, BEX1, BHLHA15, BHLHE22, BHLHE23, BMAL1, BMAL2, BMP2, BMP4,
BMP5, BMP6, BMPR1A, BMPR1B, BMPR2, BPTF, BRCA1, BRD3, BRD4, BRD8, CALCOCO1, CAMK1, CAMTA2, CAPRIN2, CASZ1, CCDC62, CCN1, CCNC, CCNK, CCNT1, CCNT2, CD200, CD40, CD81, CDC5L,
CDC73, CDH13, CDK12, CDK13, CDK7, CDK8, CDK9, CDKN2A, CDX1, CDX2, CDX4, CEBPA, CEBPB, CEBPE, CEBPG, CEBPZ, CETN2, CETN3, CGA, CHCHD2, CHD6, CHD8, CHP2, CHUK, CIITA,
CITED1, CITED2, CKAP2, CNBP, COPS5, COQ7, CREB1, CREB3, CREB3L1, CREB3L3, CREB3L4, CREBBP, CREBRF, CREBZF, CRLF3, CRTC1, CRTC2, CRTC3, CRX, CSF3, CSRNP1, CSRNP2, CSRNP3, CSRP3, CTBP2,
CTCF, CTCFL, CTNNB1, CTR9, CX3CL1, CXCL10, CXCR3, CYTL1, DAB2, DAB2IP, DBP, DCAF6, DCN, DDIT3, DDRGK1, DDX17, DDX21, DDX3X, DEK, DHX36, DHX9, DLL1, DLX1, DLX2, DLX3,
DLX5, DMRT1, DOT1L, DUX1, DUX4, DVL1, DVL2, DVL3, E2F1, E2F2, E2F3, E2F4, E2F7, E2F8, E4F1, EAF2, EAPP, EBF4, ECD, EDN1, EEF1D, EFCAB7, EGFR, EGR1, EGR2,
EGR4, EHF, EIF4A1, EIF5A, ELF1, ELF3, ELF4, ELK1, ELK3, ELK4, ELL, ELL2, ELL3, EN2, ENG, ENY2, EOMES, EP300, EPAS1, EPC1, EPCAM, ERCC6, ERG, ESR1, ESR2,
ESRRA, ESRRB, ESRRG, ETS1, ETS2, ETV1, ETV4, ETV5, F2RL1, FADD, FGF1, FGF2, FGFR2, FHL5, FHOD1, FIZ1, FOS, FOSL2, FOXA1, FOXA2, FOXA3, FOXC1, FOXC2, FOXD2, FOXD3,
FOXF1, FOXF2, FOXH1, FOXI1, FOXJ1, FOXJ2, FOXJ3, FOXK2, FOXM1, FOXN4, FOXO1, FOXO3, FOXO4, FOXP3, FOXR1, FSHB, FSTL3, FUBP3, FZD1, FZD4, FZD5, GABPA, GABPB1, GABPB2, GAL,
GALR1, GALR2, GALR3, GATA1, GATA2, GATA3, GATA4, GATA5, GATA6, GCM1, GDF2, GDNF, GLI1, GLI2, GLI3, GLIS1, GLIS2, GLIS3, GLMP, GMEB1, GMEB2, GPER1, GPS2, GREM1, GRHL1,
GRHL2, GRHL3, GRIN1, GSX1, GTF2A1, GTF2A2, GTF2F1, GTF2F2, GTF2I, H2AZ1, HAND1, HAND2, HAX1, HCFC1, HCLS1, HDAC1, HDAC2, HDAC3, HDAC4, HDAC5, HELZ2, HES1, HES6, HEY1, HEY2,
HEYL, HGF, HHEX, HIF1A, HINFP, HIPK2, HIVEP1, HJV, HLF, HMGA1, HMGA2, HMGB1, HMGB2, HNF1A, HNF1B, HNF4A, HNF4G, HNRNPD, HNRNPU, HOXA1, HOXA10, HOXA4, HOXA5, HOXA7, HOXB1,
HOXB2, HOXB3, HOXB4, HOXB7, HOXC10, HOXC11, HOXC4, HOXD13, HOXD3, HOXD4, HOXD8, HRAS, HSF1, HSF2, HSPA5, HTATIP2, HYAL2, ICE1, ICE2, IER2, IER5, IFI16, IFNB1, IFNG, IGF1,
IHH, IKBKB, IKBKG, IL10, IL11, IL13, IL17A, IL18, IL26, IL33, IL4, IL4I1, IL6, ING3, INHBA, INO80, IRF1, IRF2, IRF2BPL, IRF3, IRF4, IRF5, IRF6, IRF7, IRF8,
IRF9, IRX3, ISL1, ISL2, ITGA6, ITGB1BP1, JAG1, JAK2, JMJD6, JUN, JUNB, JUND, JUP, KANSL3, KAT2A, KAT2B, KAT5, KAT8, KDM1A, KDM4C, KDM6B, KLF10, KLF14, KLF15, KLF2,
KLF4, KLF5, KLF6, KLF7, KMT2A, KMT2C, KMT2D, LARP7, LDB1, LDB2, LEF1, LEO1, LHX3, LHX4, LIF, LILRB1, LIN37, LIN52, LIN54, LIN9, LITAF, LMO1, LMO2, LMO3, LMO4,
LMO7, LMX1A, LMX1B, LPIN1, LPIN2, LPIN3, LRP5, LRP6, MACC1, MAFA, MAFF, MAML1, MAML2, MAML3, MAP2K5, MAPK15, MAPK3, MAPK7, MAPKAPK5, MAVS, MAX, MBTPS2, MC1R, MCIDAS, MCM3AP,
MCRS1, MED1, MED10, MED11, MED12, MED12L, MED13, MED13L, MED14, MED15, MED16, MED17, MED18, MED19, MED20, MED21, MED22, MED23, MED24, MED25, MED26, MED27, MED28, MED29, MED30,
MED31, MED4, MED6, MED7, MED8, MED9, MEF2A, MEF2B, MEF2C, MEF2D, MEIS1, MEIS2, MEIS3, MEN1, MEOX2, MEPCE, MESP1, MET, METTL23, MICAL2, MITF, MIXL1, MKRN2, MLIP, MLLT10,
MLX, MLXIP, MLXIPL, MMP12, MOSPD1, MRTFA, MRTFB, MTF1, MUC1, MYB, MYBBP1A, MYBL1, MYBL2, MYC, MYCN, MYDGF, MYF6, MYO1C, MYOCD, MYOD1, MYOG, MYSM1, MZF1, NACA, NAMPT,
NANOG, NCBP1, NCBP2, NCK1, NCK2, NCOA1, NCOA2, NCOA3, NCOA6, NCOA7, NDP, NEUROD1, NEUROD2, NEUROD4, NEUROD6, NEUROG1, NEUROG2, NEUROG3, NFAT5, NFATC1, NFATC2, NFATC2IP, NFATC3, NFATC4, NFE2L1,
NFE2L2, NFIA, NFIB, NFIC, NFIX, NFKB1, NFKB2, NFKBIA, NFYA, NFYB, NFYC, NHLH1, NHLH2, NKRF, NKX2-1, NKX2-5, NKX2-6, NKX2-8, NKX3-1, NKX6-1, NKX6-3, NLRC5, NLRP3, NME2, NOD2,
NODAL, NOS1, NOTCH1, NOTCH2, NOTCH4, NPAS4, NPAT, NPM1, NR1D1, NR1D2, NR1H2, NR1H3, NR1H4, NR1I2, NR1I3, NR2C2, NR2E3, NR2F2, NR3C1, NR4A1, NR4A2, NR4A3, NR5A1, NR5A2, NRF1,
NRIP1, NRL, NUCKS1, NUFIP1, OGG1, OGT, OLIG1, OLIG2, OLIG3, ONECUT1, ONECUT2, OSM, OSR1, OSR2, OTX1, OTX2, PAF1, PAGR1, PARK7, PARP1, PAX2, PAX3, PAX6, PAX8, PAXBP1,
PAXIP1, PBX1, PBX2, PBX3, PBX4, PCBP1, PCBP2, PCGF5, PCID2, PDX1, PEG3, PELP1, PER1, PF4, PFKM, PGR, PHF8, PHIP, PHOX2A, PHOX2B, PIAS1, PID1, PIK3R1, PIK3R2, PIN1,
PITX2, PKD1, PKD2, PKM, PKNOX1, PKNOX2, PKP1, PLA2G1B, PLAC8, PLAG1, PLAGL1, PLPP3, PLSCR1, POMC, POU1F1, POU2AF1, POU2F1, POU2F2, POU2F3, POU3F2, POU4F1, POU4F2, POU4F3, POU5F1, PPARA,
PPARD, PPARG, PPARGC1A, PPARGC1B, PPP1CA, PPP1R10, PPP1R12A, PPP3CA, PPP3CB, PPP3R1, PPRC1, PRDM10, PRDM15, PRDM2, PRDM4, PRDM5, PRKD1, PRKD2, PRKDC, PRKN, PROX1, PRPF6, PRRX1, PSIP1, PSMC3,
PTEN, PTH, PTMA, PTMS, PTOV1, PTPRN, PURB, PWWP2A, PWWP2B, RARA, RARB, RARG, RAX, RAX2, RBBP4, RBM14, RBMX, RBPJ, REL, RELA, RELB, RFX3, RFX4, RFX5, RFX6,
RFX7, RFXANK, RFXAP, RGCC, RGMA, RHOQ, RIGI, RIPK1, RIPK2, RLF, RNASEL, RNF10, RNF20, RNF220, RNF4, RNF40, RORA, RORB, RPRD1B, RPS6KA1, RPS6KA3, RPS6KA4, RPS6KA5, RREB1, RRP1B,
RTRAF, RUNX1, RUNX2, RUVBL2, RXRA, RXRB, RXRG, SALL1, SALL2, SATB2, SBNO2, SCX, SEM1, SENP1, SERPINF2, SETD3, SETD4, SETSIP, SETX, SF3B1, SFPQ, SFRP2, SHH, SHOX, SIRT1,
SIRT2, SIX1, SKAP1, SKI, SLC11A1, SLC9A1, SMAD1, SMAD2, SMAD3, SMAD4, SMAD5, SMAD9, SMARCA1, SMARCA2, SMARCA4, SMARCA5, SMARCAD1, SMARCB1, SMO, SNW1, SOX1, SOX11, SOX12, SOX14, SOX15,
SOX17, SOX18, SOX2, SOX21, SOX3, SOX30, SOX4, SOX7, SOX8, SOX9, SP1, SP100, SP3, SP7, SPAG8, SPI1, SPIB, SPX, SQSTM1, SRCAP, SREBF1, SREBF2, SRF, SRY, SS18,
SS18L1, SSBP2, SSBP3, SSBP4, ST18, STAT1, STAT2, STAT3, STAT4, STAT5A, STAT5B, STAT6, STING1, STRN3, SUPT4H1, SUPT5H, TAF1, TAF10, TAF11, TAF12, TAF13, TAF2, TAF3, TAF4, TAF4B,
TAF5, TAF6, TAF7, TAF8, TAF9, TAL1, TBK1, TBL1X, TBL1XR1, TBP, TBX1, TBX21, TBX3, TBX5, TBXT, TCERG1, TCF12, TCF15, TCF20, TCF21, TCF3, TCF4, TCF7L2, TEAD1, TEF,
TET1, TET2, TET3, TFAP2A, TFAP2B, TFAP2C, TFAP2D, TFAP2E, TFCP2, TFDP1, TFDP2, TFE3, TFEB, TFEC, TFR2, TGFB1, TGFB3, THAP3, THRA, THRAP3, THRB, TLR2, TLR3, TLR4, TLX2,
TMF1, TMPRSS6, TNF, TNFRSF1A, TNFSF11, TNIP1, TNIP2, TNKS, TOX, TOX2, TOX3, TOX4, TP53, TP53BP1, TP63, TP73, TRAF6, TRERF1, TRIAP1, TWIST1, TXK, UBE2E1, UBP1, UHRF1, USF1,
USF2, USF3, USP16, UTF1, VDR, VEGFA, VENTX, VEZF1, WAS, WASL, WBP2, WDR82, WNT2, WNT3A, WNT5A, WNT7A, WNT8A, WT1, WWOX, WWTR1, XBP1, XCL1, XRCC6, YAP1, YBX1,
YWHAB, YY1, YY2, ZBED1, ZBED3, ZBED4, ZBTB17, ZBTB18, ZBTB38, ZBTB49, ZC3H12A, ZC3H8, ZC4H2, ZEB2, ZFHX3, ZFP91, ZFPM1, ZFPM2, ZFX, ZFY, ZGLP1, ZIC3, ZMIZ1, ZMIZ2, ZMYND8,
ZNF143, ZNF175, ZNF212, ZNF24, ZNF263, ZNF268, ZNF300, ZNF304, ZNF395, ZNF410, ZNF593, ZNF609, ZNF639, ZNF711, ZNF746, ZNF750, ZNF76, ZNHIT1, ZSCAN21
